# regulation of synaptic transmission, glycinergic

Organism: Bos taurus
Source: Gene Ontology annotations
Aspect: biological process
Evidence codes: ISS sequence or structural similarity

Any process that modulates the frequency, rate or extent of glycinergic synaptic transmission. Glycinergic synaptic transmission is the process of communication from a neuron to another neuron across a synapse using the neurotransmitter glycine.

Genes annotated directly (1):
- SLC6A9 (solute carrier family 6 member 9): involved in, ISS

Further genes annotated to more specific terms (1):
SLC7A10

Identifier: GO:0060092
Parent terms: is a modulation of chemical synaptic transmission
Regulates: regulates synaptic transmission, glycinergic
Child terms with annotated genes: positive regulation of synaptic transmission, glycinergic (1)
